# PRDM5 (PR/SET domain 5)

Organism: Homo sapiens
Source: ChEA3, ARCHS4 co-expression library
Content: the 300 genes whose expression follows the factor's most closely across public RNA-seq samples

Co-expressed genes (300):
CCDC122, CFAP69, ADAM32, HTN1, FBXO15, INTU, CCDC169, NXNL2, GADL1, TIGD1, FAM228B, ZNF471, KCNV1, SPATA6L, FRK, TRAPPC3L, CLN5, TMEM212, WTIP, TPH2, CCDC125, SHISA9, ZNF383, RPAP2, CYP46A1,
AKR1B15, OLA1P3, GALR1, ASB3, WDPCP, PCDHA4, MYLK3, INO80C, ZNF670-ZNF695, ZNF37A, EPPIN, MIPOL1, ACOT11, IGFL4, ZSCAN30, SPTLC3, EFCAB6, TEX9, FGF13, FSIP2, ADAMTSL3, ABCA9, MCF2L2, ASTN2, SRD5A1,
PKD1L2, B4GALNT2, TCAF2, POU5F2, CCDC144A, KIR3DX1, HTRA4, ZNF37BP, TMEM182, DYNAP, ASPA, FAM221A, ATP10B, POTEC, ATP9B, SZT2, DELEC1, SULT1B1, ODF2L, KIAA1328, LDHAL6CP, TTC7B, CAPS2, STK33, CCDC30,
GSTO2, HELB, LHFPL5, EFCAB3, SLC22A25, ZDHHC15, ZNF519, CYB5R5, TMC2, SLFN12L, GPR137C, ZBTB8B, PUS7L, REXO1L1P, CYSLTR1, KCNE4, U2AF2, PPP5D1P, ABCC9, ANKRD36BP2, GLIPR1L2, FCRL5, NPFFR1, OR11A1, SLC14A2,
AP4S1, LCLAT1, GTF2IP7, HNRNPA1P54, EFHC1, XRCC2, SZRD1, FOXL2NB, RDH16, SHC4, TOGARAM2, DDHD1, ZNF774, EYS, EFCAB12, OR7D2, CA5A, MYORG, ZNF562, ERVW-1, WHAMMP3, APOL4, TCF23, HTN3, CA5B,
ZNF891, ANKRD20A3P, ANKLE1, DRC8, IQCF3, NPAP1, GLB1L3, PRPF19, CFAP54, UGGT2, CCDC90B, APH1A, MPV17L, ZNF793, ZNF480, ASB4, ZNF280D, NEDD4, MOGS, KCNB1, ZNF713, CFAP92, F2RL3, RAB35, TEX35,
ORC4, FAM47E, ATXN7L3, CCDC144BP, KIF6, TCTN1, KIAA2012, RGPD5, ANKRD20A19P, AGO3, HLA-L, PATE4, TRIM73, PGBD2, SFT2D2, RASEF, TBC1D32, MGAT4C, BAG6, HYKK, GRAMD4P3, PRKCSH, EPB41L4A, CHMP4B, INSL6,
SCART1, CYP27C1, ISY1-RAB43, UNC80, GNB1, CYB5R4, HNRNPL, UPF1, NUGGC, TRAF7, RAB1B, NELFB, GANAB, ALG11, HDGF, ATXN3, ZNF780A, WFDC1, RAB5C, HCAR1, ACBD7, SDF4, DMAC2L, ALPK1, SKINT1L,
LRRC57, CATSPERG, PRDM7, USP5, OPRM1, MMS22L, TCEANC2, TTC34, KLF8, PPP6R1, PCDHB1, PPP1R9B, ADGRD2, ARHGAP28, PRRC2A, HNRNPUL1, ARHGDIA, CFAP221, BCAS4, CEP43, NOP9, PCDHGA8, ZNF674, RGSL1, GNB2,
BLOC1S6, TMEM213, NACC1, RPS6KA5, FBXO24, ZNF850, GTF2IRD2, AKT1, ZNF445, DCDC1, LRRC59, YKT6, TLE5, PCBD2, CAPNS1, PARP15, LRRC74B, ZNF431, ZNF667, MBD5, TMEM105, CTDNEP1, MAGI2, TAOK2, SBSPON,
PEAK1, ZNF621, OPHN1, CENPB, ARF3, ZNF382, MTA2, UTS2B, SLC1A6, TLCD2, TMEM266, NUCB1, PPIAL4G, RILPL1, SFXN2, DNAJC5, ZNF556, CLUH, HSD17B2, FAM227A, ATP1A4, ANKRD20A8P, PLEKHA5, ZNF675, MINK1,
PDE11A, NOS1, GRINA, EIF4G1, FBXO48, TSLIG3C, P4HB, ZNF19, INPPL1, SHPRH, PCDHA10, SEPTIN9, CNKSR3, PTGR2, TMEM259, SULT1C5P, GK5, FAM111B, EIF4H, ZNF26, MRPS17P1, NFE2L1, DNAJC10, RPL7A, SEC61A1
